oocyte growth
Caenorhabditis elegans, Gene Ontology annotations

The developmental growth process in which an oocyte irreversibly increases in size over time by accretion and biosynthetic production of matter similar to that already present.

Identifier: GO:0001555
Parent terms: is a developmental process involved in reproduction; is a developmental cell growth; part of oocyte development
Aspect: biological process
Evidence codes: IGI genetic interaction; IMP mutant phenotype

Genes annotated directly (9):
- oma-1 (CCCH-type zinc finger protein oma-1): involved in, IGI with oma-2 PMID:11702779
- acy-4 (adenylate cyclase): involved in, IGI with glp-1 PMID:19502484
- lag-1 (Suppressor of hairless protein homolog): involved in, IMP PMID:19502484
- gsa-1 (Guanine nucleotide-binding protein G(s) subunit alpha): involved in, IGI with glp-1 PMID:19502484
- fbf-1 (Fem-3 mRNA-binding factor 1): involved in, IGI with fbf-2 PMID:19502484
- sec-61.G (Protein transport protein Sec61 subunit gamma): involved in, IMP PMID:8707849
- glp-1 (glp-1/Notch intracellular domain): involved in, IGI with fog-2 PMID:19502484; IMP PMID:19502484
- oma-2 (CCCH-type zinc finger protein oma-2): involved in, IGI with oma-1 PMID:11702779
- rab-7 (Ras-related protein Rab-7a): involved in, IMP PMID:10588660
